Organism: Rattus norvegicus
Source: miEAA, GO Annotations indirect mature

microRNAs (6):
rno-miR-30e-5p rno-miR-139-5p rno-miR-327 rno-miR-181a-5p rno-miR-7a-5p rno-miR-132-3p

microRNA set: synaptic transmission, glutamatergic (GO:0035249)
